Organism: Homo sapiens
Source: Enrichr library Jensen DISEASES Curated 2025
Set type: genes associated with a disease
Resource: http://diseases.jensenlab.org/

Genes (21):
ACTA1, BIN1, CCDC78, CFL2, DNM2, KBTBD13, KLHL40, KLHL41, LMOD3, MTM1, MYH7, MYPN, NEB, RYR1, SELENON, SPEG, STAC3, TNNT1, TPM2, TPM3, TTN

Set: CONGENITAL MYOPATHY
